resistance to cordycepin
Schizosaccharomyces pombe, PomBase single-locus phenotype annotations

An increased chemical resistance phenotype observed in the vegetative growth phase of the life cycle in which cells grow in the presence of a higher concentration of cordycepin than normal.

Identifier: FYPO:0002706
Synonyms: resistance to cordycepin during vegetative growth; resistant to cordycepin
Parent terms: is a increased resistance to chemical during vegetative growth

Genes whose perturbation gives this phenotype (2):
- ado1 (adenosine kinase): ado1delta (deletion, cell growth assay) PMID:12827445
- ufd1 (Hrd1 ubiquitin ligase complex subunit Ufd1): ufd1-E213->STOP (partial_amino_acid_deletion, Not assayed or wild type, cell growth assay) PMID:12827445
